Organism: Drosophila melanogaster
Source: FlyBase phenotype annotations (phenotypic class, or the anatomical structure affected)

Genes whose perturbation gives this phenotype (8):
- BEAF-32 (Boundary element-associated factor of 32kD): BEAF-32<AB-KO> (somatic clone) PMID:27226322; BEAF-32<NP6377> (somatic clone) PMID:27226322; BEAF-32<AB-KO> PMID:27226322
- ss (spineless): ss<transgene6> PMID:27226322
- Egfr (Epidermal growth factor receptor): Egfr<E1> PMID:19261861
- wts (warts): wts<P1> (increased number) PMID:16143107
- sev (sevenless): sev<unspecified> PMID:27226322; sev<14> PMID:16143107
- sav (salvador): sav<shrp-1> PMID:16143107
- melt (melted): melt<Bg4-2-4b> (increased number) PMID:16143107
- hpo (hippo): hpo<KC203> (increased number) PMID:16143107

Phenotype: photoreceptor cell R8 of pale ommatidium
Photoreceptor cell R8 that is part of a pale ommatidium and expresses Rhodopsin 5 (Wernet and Desplan, 2004). It outputs to TM5c, mostly in layer M3 where it terminates, but also in M1-2 (Karuppudurai et al., 2014) and to Tm20, Mi1, Mi4 and some lamina monopolar neurons of the same column (Takemura et al., 2015). It also outputs onto photoreceptor cell R7 of the same column (Takemura et al., 2008; Takemura et al., 2015), mostly in M3 (Takemura et al., 2008).
Identifier: FBbt:02000004
Synonyms: pR8; R8p
Parent terms: is a photoreceptor cell R8; part of pale ommatidium
